Phenotype: posterior lateral line nerve
Organism: Danio rerio
Source: ZFIN single-gene phenotypes, by affected structure or process
Aspect: zebrafish anatomy
Cranial nerve which enters the brain between cranial nerves VIII and IX; contains afferents and sensory efferents to the posterior lateral line ganglion and middle ganglion. Fibers from the posterior lateral line ganglion innervate the occipital dorsal lateral line and trunk lateral lines.
Identifier: ZFA:0000175
Synonyms: caudal lateral line nerve
Parent terms: is a cranial nerve; is a lateral line nerve; part of posterior lateral line system

Genes whose perturbation gives this phenotype (32):
- abhd12 (abhydrolase domain containing 12, lysophospholipase): (myelinating Schwann cell decreased amount) WT + MO3-abhd12 ZDB-PUB-161129-6
- actr10 (actin related protein 10): (anterograde axonal transport decreased process quality) actr10<nl15/nl15>; nl1Tg ZDB-PUB-170418-3; (axon terminus swollen) actr10<nl15/nl15>; nl1Tg ZDB-PUB-170418-3; (retrograde axonal transport of mitochondrion decreased occurrence) actr10<nl15/nl15> ZDB-PUB-170418-3; 4 more
- adgrg1 (adhesion G protein-coupled receptor G1): (myelin sheath surrounding posterior lateral line nerve axon) adgrg1<stl13/stl13> ZDB-PUB-180126-6; (myelin sheath morphology) adgrg1<stl13/stl13> ZDB-PUB-180126-6; (axon decreased amount) adgrg1<stl13/stl13> ZDB-PUB-180126-6
- adgrg6 (adhesion G protein-coupled receptor G6): (decreased amount) adgrg6<st63/st63> ZDB-PUB-190919-10; (myelin sheath morphology) adgrg6<st49/st49> ZDB-PUB-090914-48; (compact myelin absent) adgrg6<st49/st49> ZDB-PUB-090914-48; 18 more
- aldh1a2 (aldehyde dehydrogenase 1 family, member A2): (dendrite unbranched) aldh1a2<i26/i26> ZDB-PUB-060724-4
- anos1a (anosmin 1a): (decreased length) kca66Tg + MO2-anos1a ZDB-PUB-080701-1; (decreased length) zf106Tg + MO2-anos1a ZDB-PUB-080701-1
- cd59a (CD59 molecule (CD59 blood group) a): (clustering of voltage-gated sodium channels decreased process quality) cd59a<uva48/uva48>; uva53Tg ZDB-PUB-220625-29; (Schwann cell proliferation increased occurrence) cd59a<uva48/uva48>; w18Tg ZDB-PUB-220625-29; (has extra parts of type posterior lateral line myelinating Schwann cell) cd59a<uva48/uva48> ZDB-PUB-220625-29; 7 more
- cdh4 (cadherin 4, type 1, R-cadherin (retinal)): (decreased length) WT + MO1-cdh4 ZDB-PUB-070212-33
- cdh6 (cadherin 6): (decreased thickness) WT + MO3-cdh6 ZDB-PUB-110602-10
- cxcl12a (C-X-C motif chemokine ligand 12a): (axon mislocalised) cxcl12a<u766/u766>; nl1Tg ZDB-PUB-141019-6
- dync1h1 (dynein, cytoplasmic 1, heavy chain 1): (decreased length) dync1h1<mw20/mw20>; nl1Tg ZDB-PUB-170418-3; (decreased diameter) dync1h1<mw20/mw20>; nl1Tg ZDB-PUB-170418-3; (truncated) dync1h1<mw20/mw20>; nl1Tg ZDB-PUB-170418-3; 5 more
- egr2b (early growth response 2b): (decreased amount) egr2b<fh227/fh227> ZDB-PUB-170901-12; (myelin sheath morphology) egr2b<fh227/fh227> ZDB-PUB-090914-48; (compact myelin absent) egr2b<fh227/fh227> ZDB-PUB-090914-48
- eif2b3 (eukaryotic translation initiation factor 2B subunit gamma): (decreased amount) eif2b3<ck156a/ck156a> ZDB-PUB-210202-2
- erbb2 (erb-b2 receptor tyrosine kinase 2): (sodium channel complex decreased amount) erbb2<st61/st61> ZDB-PUB-091120-70; (sodium channel complex elongated) erbb2<st61/+> ZDB-PUB-091120-70; (sodium channel complex asymmetrical) erbb2<st61/+> ZDB-PUB-091120-70; 6 more
- erbb3b (erb-b2 receptor tyrosine kinase 3b): (defasciculated) erbb3b<st48/st48> ZDB-PUB-091120-70; (mislocalised) erbb3b<st48/st48> ZDB-PUB-091120-70; (myelin sheath absent) erbb3b<st48/st48> ZDB-PUB-091120-70; 8 more
- gle1 (GLE1 RNA export mediator): (axon lacks parts or has fewer parts of type neuron myelin sheath) gle1<hi4161aTg/hi4161aTg> (TL) ZDB-PUB-160228-2; (axon decreased diameter) gle1<hi4161aTg/hi4161aTg> (TL) ZDB-PUB-160228-2
- greb1l (GREB1 like retinoic acid receptor coactivator): (misrouted) greb1l<sa16374/sa16374> ZDB-PUB-180630-5
- kif1b (kinesin family member 1B): (decreased length) kif1b<st43/st43> ZDB-PUB-141031-8; (decreased length) WT + MO1-kif1b ZDB-PUB-090616-36; (decreased length) WT + MO3-kif1b ZDB-PUB-090616-36
- kif5aa (kinesin family member 5A, a): (decreased length) kif5aa<sa7168/sa7168> ZDB-PUB-141031-8; (axon degeneration) kif5aa<sa7168/sa7168> ZDB-PUB-141031-8; (decreased thickness) kif5aa<sa7168/sa7168> ZDB-PUB-141031-8; 2 more
- kifbp (kinesin family binding protein): (decreased length) kifbp<st23/st23>; rw0130aTg ZDB-PUB-080209-11; (synaptic vesicle mislocalised) kifbp<st23/st23> ZDB-PUB-080209-11; (axon decreased amount) kifbp<st23/st23> ZDB-PUB-080209-11; 5 more
- lef1 (lymphoid enhancer binding factor 1): (truncated) lef1<nl2/nl2>; nl1Tg ZDB-PUB-110901-9
- med12 (mediator complex subunit 12): (axon decreased length) med12<ta76b/ta76b> ZDB-PUB-060724-4
- meox1 (mesenchyme homeobox 1): (truncated) meox1<tm26/tm26> ZDB-PUB-070212-14; (misrouted) meox1<tm26/tm26> ZDB-PUB-070212-14
- ndrg4 (NDRG family member 4): (synaptic vesicle spatial pattern) WT + CRISPR1-ndrg4 ZDB-PUB-161203-13; (axon decreased distribution) WT + MO2-ndrg4 ZDB-PUB-161203-13; (node of Ranvier decreased amount) WT + MO2-ndrg4 ZDB-PUB-161203-13; 5 more
- neurog1 (neurogenin 1): (efferent neuron aplastic) neurog1<hi1059Tg/hi1059Tg>; w61Tg/w61Tg ZDB-PUB-160423-3; (aplastic) neurog1<hi1059Tg> ZDB-PUB-080826-35; (afferent neuron aplastic) neurog1<hi1059Tg/hi1059Tg>; w61Tg/w61Tg ZDB-PUB-160423-3
- nrg1 (neuregulin 1): (lacks parts or has fewer parts of type myelinating Schwann cell) zf15Tg + MO3-nrg1 ZDB-PUB-111019-16; (lacks parts or has fewer parts of type myelinating Schwann cell) nrg1<z26/z26>; zf15Tg ZDB-PUB-111019-16; (lacks parts or has fewer parts of type myelinating Schwann cell) nrg1<z26/z26> ZDB-PUB-111019-16; 5 more
- rtn4a (reticulon 4a): (defasciculated) WT + MO3-rtn4a ZDB-PUB-081203-27; (decreased length) WT + MO3-rtn4a ZDB-PUB-081203-27
- rtn4r (reticulon 4 receptor): (decreased length) WT + MO2-rtn4r ZDB-PUB-081203-27; (defasciculated) WT + MO2-rtn4r ZDB-PUB-081203-27; (decreased length) WT + MO1-rtn4r ZDB-PUB-081203-27; 1 more
- sec63 (SEC63 homolog, protein translocation regulator): (node of Ranvier morphology) sec63<st67/st67> ZDB-PUB-120807-44; (node of Ranvier decreased amount) sec63<st67/st67> ZDB-PUB-120807-44
- sox10 (SRY-box transcription factor 10): (sodium channel complex decreased amount) sox10<t3/t3> ZDB-PUB-091120-70; (sodium channel complex undistributed) sox10<t3/t3> ZDB-PUB-091120-70; (sodium channel complex asymmetrical) sox10<t3/t3> ZDB-PUB-091120-70; 6 more
- sptan1 (spectrin alpha, non-erythrocytic 1): (node of Ranvier increased length) sptan1<st60/st60> ZDB-PUB-070303-44; (voltage-gated sodium channel complex decreased amount) sptan1<st60/st60> ZDB-PUB-070303-44
- tcf15 (transcription factor 15): (mislocalised) tcf15<stl159/stl159>; sl3Tg ZDB-PUB-220714-5; (axon extension decreased process quality) tcf15<stl159/stl159>; zf148Tg ZDB-PUB-220714-5; (mislocalised) tcf15<stl159/stl159> ZDB-PUB-220714-5; 2 more
